Organism: Homo sapiens
Source: RegNetwork

Targets (6):
- RB1 (RB transcriptional corepressor 1)
- TP53 (tumor protein p53)
- RBL2 (RB transcriptional corepressor like 2)
- CDK1 (cyclin dependent kinase 1)
- HOXB2 (homeobox B2)
- CDK2 (cyclin dependent kinase 2)

Regulator: MNDA (myeloid cell nuclear differentiation antigen)
